AGTRAP
Homo sapiens, Harmonizome dataset Pathway Commons Protein-Protein Interactions

angiotensin II receptor-associated protein. This gene encodes a transmembrane protein localized to the plasma membrane and perinuclear vesicular structures. The gene product interacts with the angiotensin II type I receptor and negatively regulates angiotensin II signaling. Alternative splicing of this gene generates multiple transcript variants encoding different isoforms. [provided by RefSeq, Jul 2008] (NCBI Entrez Gene Database, 57085)

Link: http://www.ncbi.nlm.nih.gov/gene/57085
Set type: interacting protein
Association: protein-protein associations from low-throughput or high-throughput protein-protein interaction data
Measurement: association by data aggregation

Genes (15):
PTPN9, PITPNC1, TMEM14B, RACK1, ARFIP2, AGTR2, SPG21, AGTR1, UBE2I, UBC, DGCR6, PBX3, CPLX1, PDHX, ARHGAP1
